Giardia duodenalis: curated Gene Ontology annotations
Source: UniProt-GOA
Evidence codes: EXP inferred from experiment; IDA direct assay; IEP expression pattern; IGI genetic interaction; IMP mutant phenotype; IPI physical interaction; ISS sequence or structural similarity

axonemal microtubule depolymerization (biological process, GO:0060404)
- kin-13 (Kinesin-like protein KIN-13): involved in, ISS

maturation of 5.8S rRNA (biological process, GO:0000460)
- bop1 (Ribosome biogenesis protein BOP1): involved in, ISS

microtubule cytoskeleton organization (biological process, GO:0000226)
- P38413 (Giardin subunit gamma): involved in, IMP PMID:31088539
- Q08014 (Median body protein): involved in, ISS

mitotic cell cycle (biological process, GO:0000278)
- P38413: involved in, IEP PMID:31088539
- kin-13: involved in, IDA PMID:35772734

mitotic spindle microtubule depolymerization (biological process, GO:1990755)
- kin-13: involved in, ISS

negative regulation of cilium assembly (biological process, GO:1902018)
- kin-13: involved in, IGI with UniProtKB:A8BPK8 PMID:35772734

plus-end specific microtubule depolymerization (biological process, GO:0070462)
- kin-13: involved in, ISS

ribosomal large subunit biogenesis (biological process, GO:0042273)
- bop1: involved in, ISS

9+2 motile cilium (cellular component, GO:0097729)
- kin-13: located in, ISS

axoneme (cellular component, GO:0005930)
- kin-13: located in, IDA PMID:35772734

ciliary basal body (cellular component, GO:0036064)
- kin-13: located in, IDA PMID:35772734

ciliary tip (cellular component, GO:0097542)
- kin-13: located in, IDA PMID:35772734

cilium (cellular component, GO:0005929)
- ERK2 (Mitogen-activated protein kinase): part of, IDA PMID:12397063

cytoplasm (cellular component, GO:0005737)
- Ago (Protein argonaute): located in, EXP PMID:19079052
- GPI1 (Glucosamine-6-phosphate deaminase 1): located in, ISS
- P49982 (Adenylate kinase): located in, ISS

endoplasmic reticulum membrane (cellular component, GO:0005789)
- SAR1 (Small COPII coat GTPase SAR1): located in, ISS

kinetochore (cellular component, GO:0000776)
- kin-13: located in, ISS

median body (cellular component, GO:0097568)
- P38413: located in, IDA PMID:31088539
- kin-13: located in, IDA PMID:35772734
- ERK1 (Mitogen-activated protein kinase): part of, IDA PMID:12397063
- Q08014: located in, IDA PMID:8510163

nuclear membrane (cellular component, GO:0031965)
- bop1: located in, IDA PMID:18670790

nucleolus (cellular component, GO:0005730)
- bop1: located in, ISS

nucleus (cellular component, GO:0005634)
- ERK2: part of, IDA PMID:12397063
- bop1: located in, IDA PMID:18670790

proteasome core complex, beta-subunit complex (cellular component, GO:0019774)
- PRSBETA3 (Proteasome subunit beta type-3): part of, ISS

spindle (cellular component, GO:0005819)
- kin-13: located in, ISS

ventral disc (cellular component, GO:0097597)
- P38413: located in, IDA PMID:19953272; located in, IDA PMID:31088539
- kin-13: located in, ISS
- ERK1: part of, IDA PMID:12397063

ventral disc crossbridge (cellular component, GO:0097595)
- Q08014: NOT located in, ISS

ventral disc dorsal microribbon (cellular component, GO:0097594)
- P38413: located in, IDA PMID:1474999
- Q08014: NOT located in, ISS

ventral disc lateral crest (cellular component, GO:0097591)
- Q08014: located in, ISS

ventral disc microtubule array (cellular component, GO:0097593)
- Q08014: located in, ISS

ventral disc overlap zone (cellular component, GO:0097592)
- Q08014: located in, ISS

AMP kinase activity (molecular function, GO:0004017)
- P49982: enables, ISS

ATP hydrolysis activity (molecular function, GO:0016887)
- P51775 (Actin): enables, ISS

GTPase activity (molecular function, GO:0003924)
- SAR1: enables, ISS

glucosamine-6-phosphate deaminase activity (molecular function, GO:0004342)
- GPI2 (Glucosamine-6-phosphate deaminase 2): enables, ISS
- GPI1: enables, ISS

methylglyoxal synthase activity (molecular function, GO:0008929)
- P36186 (Triosephosphate isomerase): enables, ISS

protein binding (molecular function, GO:0005515)
- P38413: enables, IPI with UniProtKB:E2RU10 PMID:19953272
- kin-13: enables, IPI with UniProtKB:A8BPK8 PMID:35772734
- P15518 (Giardin subunit beta): enables, IPI with UniProtKB:Q8ISM1 PMID:16362343
- bop1: enables, IPI with UniProtKB:P15518 PMID:16362343; enables, IPI with UniProtKB:E2RU10 PMID:18670790

structural constituent of cytoskeleton (molecular function, GO:0005200)
- P38413: enables, IDA PMID:31088539
- Q08014: enables, ISS
